Tyrosine-protein kinase ABL2 (ABL2)
Therapeutic Target Database, literature-reported target

Gene: ABL2
Synonyms: Tyrosine-protein kinase ARG; Abelson-related gene protein; Abelson tyrosine-protein kinase 2; Abelson murine leukemia viral oncogene homolog 2; ARG; ABLL
Class: Kinase
EC number: EC 2.7.10.2
Function: Coordinates actin remodeling through tyrosine phosphorylation of proteins controlling cytoskeleton dynamics like MYH10 (involved in movement); CTTN (involved in signaling); or TUBA1 and TUBB (microtubule subunits). Binds directly F-actin and regulates actin cytoskeletal structure through its F-actin-bundling activity. Involved in the regulation of cell adhesion and motility through phosphorylation of key regulators of these processes such as CRK, CRKL, DOK1 or ARHGAP35. Adhesion-dependent phosphorylation of ARHGAP35 promotes its association with RASA1, resulting in recruitment of ARHGAP35 to the cell periphery where it inhibits RHO. Phosphorylates multiple receptor tyrosine kinases like PDGFRB and other substrates which are involved in endocytosis regulation such as RIN1. In brain, may regulate neurotransmission by phosphorylating proteins at the synapse. ABL2 acts also as a regulator of multiple pathological signaling cascades during infection. Pathogens can highjack ABL2 kinase signaling to reorganize the host actin cytoskeleton for multiple purposes, like facilitating intracellular movement and host cell exit. Finally, functions as its own regulator through autocatalytic activity as well as through phosphorylation of its inhibitor, ABI1. Non-receptor tyrosine-protein kinase that plays an ABL1-overlapping role in key processes linked to cell growth and survival such as cytoskeleton remodeling in response to extracellular stimuli, cell motility and adhesion and receptor endocytosis.

Drugs by highest clinical status
Investigative: PMID23441572C24 (inhibitor)
